# Idiopathic achalasia of esophagus

Organism: Homo sapiens
Source: DisGeNET, curated associations
Class: Disease or Syndrome

Associated genes (4):
- HLA-DQA1 (major histocompatibility complex, class II, DQ alpha 1): score 0.30; ORPHANET; 1 papers
- HLA-DQB1 (major histocompatibility complex, class II, DQ beta 1): score 0.30; ORPHANET; 1 papers
- NOS1 (nitric oxide synthase 1): score 0.30; ORPHANET; 1 papers
- CRLF1 (cytokine receptor like factor 1): score 0.30; ORPHANET; 1 papers

UMLS: C0859976
